# esophageal candidiasis

Organism: Homo sapiens
Source: Harmonizome dataset DISEASES Text-mining Gene-Disease Association Evidence Scores
Set type: disease
Association: gene-disease associations from automated text-mining of biomedical literature
Measurement: association by text-mining

A candidiasis that involves fungal infection of the esophagus by Candida albicans in immunocompromised people, resulting in lesions, bleeding, painful swallowing and substernal pain. (Human Disease Ontology, DOID_13146)

Genes (28):
- CD4 (CD4 molecule)
- CYP2C9 (cytochrome P450 family 2 subfamily C member 9)
- ART3 (ADP-ribosyltransferase 3 (inactive))
- ART1 (ADP-ribosyltransferase 1)
- CYP2C19 (cytochrome P450 family 2 subfamily C member 19)
- ATP12A (ATPase H+/K+ transporting non-gastric alpha2 subunit)
- ATP4A (ATPase H+/K+ transporting subunit alpha)
- ALOX15 (arachidonate 15-lipoxygenase)
- OR6B2 (olfactory receptor family 6 subfamily B member 2)
- GPR176 (G protein-coupled receptor 176)
- SKAP2 (src kinase associated phosphoprotein 2)
- DYNLT1 (dynein light chain Tctex-type 1)
- OR10R2 (olfactory receptor family 10 subfamily R member 2)
- IFNGR1 (interferon gamma receptor 1)
- NDUFS3 (NADH:ubiquinone oxidoreductase core subunit S3)
- MLLT1 (MLLT1 super elongation complex subunit)
- OR10K2 (olfactory receptor family 10 subfamily K member 2)
- TP63 (tumor protein p63)
- IARS1 (isoleucyl-tRNA synthetase 1)
- SERPINB3 (serpin family B member 3)
- RNASE2 (ribonuclease A family member 2)
- ADAM17 (ADAM metallopeptidase domain 17)
- ADAM10 (ADAM metallopeptidase domain 10)
- HRH2 (histamine receptor H2)
- TIA1 (TIA1 cytotoxic granule associated RNA binding protein)
- TGM2 (transglutaminase 2)
- CARTPT (CART prepropeptide)
- HBD (hemoglobin subunit delta)
